Organism: Mus musculus
Source: Gene Ontology annotations
Aspect: biological process
Evidence codes: IEA electronic annotation; IMP mutant phenotype; ISO sequence orthology

Genes annotated directly (5):
- Steap3 (STEAP family member 3): acts upstream of or within, IMP (occurs in dendritic cell; occurs in bone marrow) PMID:18617898
- Tsg101 (tumor susceptibility gene 101): involved in, IMP PMID:25392495
- Rab27a (RAB27A, member RAS oncogene family): involved in, IEA; ISO
- Rab11a (RAB11A, member RAS oncogene family): involved in, IEA; ISO
- Cops5 (COP9 signalosome subunit 5): involved in, IEA; ISO

GO term: exosomal secretion
The process whereby a membrane-bounded vesicle is released into the extracellular region by fusion of the limiting endosomal membrane of a multivesicular body with the plasma membrane.
Identifier: GO:1990182
Synonyms: exosomal secretory pathway; extracellular vesicular exosome secretion; multi-vesicular body fusion with plasma membrane; secretion of exosome
Parent terms: is a exocytosis; is a establishment of vesicle localization; part of extracellular exosome biogenesis
